Relations of Homo sapiens HOXD10 in MSigDB transcription factor motif sets, through Pathway Commons

HOXD10 has its expression controlled by ARNT; CDC5L; CEBPA; CRX; CUX1; EN1; ESRRA; FOXF2; FOXO4; GATA1; GATA3; GFI1; HNF1A; HNF4A; IL10; LEF1; LMO2; MAX; MECOM; MYC; NR3C1; ONECUT1; PAX4; PBX1; PCBP1.
HOXD10 has its expression controlled by POU1F1; POU2F1; POU3F2; REPIN1; RUNX1; RUNX2; SREBF1; SRF; SRY; STAT4; TCF3; TEF; TGIF1; TP53; YY1; ZHX2.